Organism: Homo sapiens
Source: Enrichr library Rummagene signatures
Set type: gene sets mined from supplementary tables of open-access papers
Resource: https://rummagene.com/

Labelled down (142):
MOB3B, GARRE1, SLC26A6, PAG1, KANK4, TOP2B, SH2B2, RALGPS2, EVI2B, LPP, FOXO1, CRIM1, MZT2A, ZNF347, STBD1, BPTF, ZNF160, FCRL2, PLEKHF2, PSIP1, SNX29P2, RNF111, KLHDC2, MZT2B, NLRC3,
DNAJC10, UBE2J1, PLEKHM3, MYCBP2, DSC1, DEF8, REL, ACSM2A, ZBTB20, PNOC, ABLIM1, ACADM, GNG7, ZNF638, CD55, E2F6, GOLGA4, EPS15, ALOX5, KDM4C, LSM14A, RSAD2, MYBL1, LIPT1, PAN3,
SLC35G4, SLC15A2, DAAM1, TPD52, VPREB3, RGSL1, NEK5, MME, ERP27, SPEN, SWAP70, ADD3, IRF8, DMXL1, MBD4, GPR160, FAM107B, ZCCHC7, REV3L, SLC35G3, CPNE5, RASGRP1, TIPE3, ARHGEF6, PBX3,
AGAP1, SLC35G5, ZNF652, SACM1L, ERBIN, FCRL1, BACH2, UHRF2, RBM6, FCGR2A, DRD5, SLC6A16, STRBP, DPEP2, ADAT1, LRRC69, BANK1, BICRAL, ABCB4, UBXN2A, EBF1, ZNF791, FNBP1, TSPAN13, FAM3C,
LCOR, FCGR2C, GABRB1, HHEX, DMTF1, FCGR2B, DDHD2, ARHGEF1, DGKD, SETBP1, ARHGEF18, TSC1, MACF1, AGBL1, IFI44L, CR2, HOXD8, MAP2K1, FHOD3, UGP2, WDR11, SYK, STAP1, SNX29, SMIM14,
TMEM154, ZNF665, NR3C1, TSPYL5, PELI1, ATOSA, SLC35G6, DCLRE1C, MEF2C, ANKHD1-EIF4EBP3, ATP10D, RNF103, ANKHD1, INAVA, SEL1L3, GPATCH8, ACSM2B

Gene set: PMC8570165-peerj-09-12394-s013.xlsx-Down Regulated Genes-246 Down-Regulated Differentialloy Expressed Genes DEGs P 0 05 And log2FC 1
Study: PMC8570165
